# EKC/KEOPS complex

Organism: Drosophila melanogaster
Source: Gene Ontology annotations
Aspect: cellular component
Evidence codes: IBA biological aspect of ancestor; IEA electronic annotation; NAS non-traceable author statement

A protein complex involved in t6A tRNA modification. For example, in Saccharomyces cerevisiae the complex contains Bud32p, Kae1p, Gon7p, Cgi121p, and Pcc1p.

Genes annotated directly (3):
- Tcs3 (Threonyl-carbamoyl synthesis 3): part of, NAS PMID:34614169; IEA; IBA
- Tcs5 (Threonyl-carbamoyl synthesis 5): part of, NAS PMID:34614169; IBA; IEA
- Tcs6 (Threonyl-carbamoyl synthesis 6): part of, NAS PMID:34614169; IBA

Identifier: GO:0000408
Synonyms: endopeptidase-like kinase chromatin-associated protein complex; KEOPS/EKC complex; kinase, putative endopeptidase and other proteins of small size protein complex
Parent terms: is a transferase complex
